# uterus prolapse

Organism: Mus musculus
Source: Mouse Genome Informatics, Mammalian Phenotype annotations of single-gene genotypes

downward movement, and possible external appearance, of the uterus through the vagina

Genes whose perturbation gives this phenotype (1):
- Loxl1 (lysyl oxidase-like 1): Loxl1<tm1Tili>/Loxl1<tm1Tili> PMID:14745449; Loxl1<em1Andm>/Loxl1<em1Andm>; Loxl1<em2Andm>/Loxl1<em2Andm>; 3 more

Identifier: MP:0005577
Synonyms: metra prolapse; metral prolapse
Parent terms: is a abnormal uterus morphology
